Organism: Homo sapiens
Source: ChEA3 tissue library, other lower GI
Content: genes co-expressed with the factor in samples of this tissue

Co-expressed genes (300):
BRWD1, ZNF451, ATAD2B, ZBTB37, RICTOR, RIF1, CLN5, TOGARAM1, AC092881.1, SMAD2, SHPRH, PCM1, PHIP, MLH3, SCAF11, PHF20L1, PPIP5K2, RP11-536C10.3, PHC3, TAS2R64P, ZNF280D, RALGAPA1, ATM, ZNF37A, INTS6,
GDAP2, HERC4, PIK3C3, ZNF638, TRIP11, NIPBL, TET2, JMJD1C, PHF3, MGA, CPLANE1, MON2, MMS22L, PTPN4, MKLN1, N4BP2L2, PRDM5, NPAT, CHD1, USP15, ZNF148, CFAP69, PUS7L, ZNF484, AC073052.1,
SMCHD1, ZNF141, ICE2, REL, HOOK3, ZNF644, TRPM7, TAS2R30, PIAS2, ZBED6, FBXL4, ZNF91, UGGT2, ZNF678, RPAP2, ZNF480, ZNF254, SPATA6L, SFT2D2, KYNU, ATF7IP, ATR, ANGEL2, ZNF493, HACE1,
USP37, SRD5A1, RP11-749H20.3, ZNF207, ZNF121, ODF2L, BAZ2B, UBR3, MTAP, KCNV1, RC3H1, SNX13, USP34, XRCC2, ZMYM2, TRAPPC3L, AGO3, KIAA0825, ZDHHC21, CYB5R4, AC000367.1, EVI5, RANBP2, TPR, MDM4,
SENP6, ZZZ3, SMG1, MED13, ZNF264, CLOCK, TAS2R15P, AQR, FRK, VPS13C, USP45, CCDC169, ZNF124, ZSCAN30, DELEC1, PTBP2, ZNF780A, HECTD1, ZNF782, RO60, ARFGEF1, FGF13, AC023271.1, NOPCHAP1, MRPL42,
DDHD1, RAPGEF6, ARID2, WAPL, BLTP1, AP002962.1, NAA25, ZC3H11D, DMXL1, ZNF780B, UBR1, EFCAB13, GOLGB1, MYO9A, RLIM, LCLAT1, TRIM33, ASB4, USP33, ASB3, CYP46A1, N4BP2, RB1CC1, TBL1XR1, ZNF81,
TECRL, DYNC2H1, ZNF562, ATRX, CHML, MAB21L3, ZNF268, TRIM13, NSD3, BPTF, ZNF594, PGBD2, THADA, RP11-437B10.1, UNC80, HTRA4, PCNX4, ZNF736, FER, CLASP2, SPICE1, DNTTIP2, POU5F2, TMC2, BDP1,
ERCC6, MBD5, ZNF441, NF1, ZNF37BP, RGPD6, NKTR, ZFYVE16, TAS2R19, MAP3K1, KANSL1L, DENND4A, MATR3, S100PBP, TEX35, PIK3C2A, DOCK7, BRD10, FNTA, CRYBG3, INTU, MAN1A2, ERCC6L2, TPH2, NHLRC2,
AL023806.1, ASH1L, MRE11, ARHGAP5, MORC3, B4GALNT2, DOP1A, FNIP1, ACVR2B, CCDC125, RUFY2, DICER1, SETX, VCPIP1, KIAA0586, SMG1P3, LRP6, CPSF2, RP11-631M21.7, SHOC1, AC002400.1, ATP5PDP4, DZIP3, SKIC3, REST,
STAG1, STK3, RAD51B, GCSAML, DGKH, RUFY3, NCBP1, RP11-157K17.5, GS1-165B14.2, ARIH1, LTN1, ZBTB44, RLF, XPO4, CRLF3, ALG10B, LNPEP, COL10A1, KLHL24, RTTN, GGNBP1, FGD6, UBR5, ZYG11B, RGPD8,
MCM9, NRIP1, RNF169, CACUL1, WASHC4, DCP2, ZNF43, VPS8, OTULIN, AKAP11, SP4, WFDC11, MPHOSPH9, PIBF1, DIS3, CCNH, LHFPL5, RNF138P1, UTRN, STAG2, AC008072.1, KTN1, SP3, UBE3A, BRAF,
RP11-1264N5.1, BIRC6, RP11-453N18.1, ZDHHC15, RP11-277I20.2, BRWD3, DDX18P1, TAS2R31, ARMC8, SLFN12L, TBC1D32, AVL9, RESF1, CTD-2554C21.2, CEP43, PDS5A, RP11-631M6.3, RELCH, TMEM182, IQCF3, AEBP2, RBM12B, WDPCP, PLEKHA3, CFLAR

Transcription factor: ZNF292 (zinc finger protein 292)
